# 17875932-TableS4

Organism: Homo sapiens
Source: Harmonizome dataset GeneSigDB Published Gene Signatures
Set type: PubMedID
Association: gene-PubMedID associations by PubMedID of publication reporting gene signature
Measurement: association by data aggregation

Genes (594):
DUSP2, IGF2BP3, S100A13, TTC8, F13A1, PKP3, NCK2, NISCH, GSDMA, PRTN3, PTPRS, PAK1, ADGRG3, PYGL, MST1, YPEL5, RMDN2, DNMT3B, CMAS, EMP3, PRSS50, MFSD6, CDKN2C, IFFO1, SVIL,
HLCS, SEPTIN6, ZNF496, ICAM2, CA13, MACROD2, NR3C1, IQGAP2, ST6GALNAC3, PHPT1, IBSP, CPNE7, SLC6A13, CACNA1C, FRY, KYAT3, F2R, SCMH1, RSPRY1, PLEK2, MAGI1, SLC45A3, UBE2D1, POLR3G, CTPS2,
SLC38A1, SLC35D2, RAB11A, NOL4L, ERO1B, AKT3, GPX2, CPQ, KCNQ5, C3orf80, CASTOR1, GLUD1, SOWAHA, HOMER3, DIP2C, TMEM62, PECAM1, VSIG10, FGD6, NAB1, CYTIP, ZDHHC9, TGM2, POPDC2, LTC4S,
SETMAR, BCR, IGFBP4, MYCT1, DUSP10, RGCC, PRKCE, BEX4, SPHK1, ITGB7, MARCKSL1, HSD3B7, REPIN1, SLC6A20, UBE2E2, CD27, CRYL1, TRIM10, PDLIM1, CHM, PRKCQ, PLCB4, FDFT1, GALNT7, TYROBP,
NRIP3, SUSD2, SOCS5, GJB2, VOPP1, TUFT1, ARHGAP15, EEIG1, UNC5CL, LYRM9, CPNE5, LRMDA, GIMAP6, CD5L, SH3BP1, PLXNC1, EPS8, SDC1, ARL4D, GP5, BEX1, SYK, PANX1, SMYD3, MIR126,
CAVIN2, APOE, HESX1, SLC4A7, SERPINB9, FNBP1L, POLD3, EPB41L2, CNN2, CCDC186, ATP8B4, MAN2A2, RAPGEF2, ALOX12, EIF4E3, SAPCD2, TG, CDIP1, PRKCH, ANKRD27, GMFG, SMIM3, CD81, TMEM26, SYDE2,
PHGDH, PSMB9, TSPOAP1, FYN, P2RX1, RNF144A, SLAMF1, TSC22D2, ARL2BP, EMB, PSMB8, RNF220, LYST, NT5C3A, SLC39A8, GSTT2, MEI4, PDXK, LRCH1, SLAIN1, WDR7, BBS12, BBX, NCKAP1L, MIF,
HMGCS2, NMNAT2, GOLPH3, TSPAN6, CTBP2, PCBP3, TRAF3, IGF2R, NXF3, ZFP2, ZMAT3, HOMER1, LDHC, MMD, CPLX2, BRPF3, SLC25A13, BCAS3, RUSC1, GSTA4, MAOA, OPTN, TMED8, GP1BB, MARCHF3,
LRRC56, ITGB3, ANKRD9, CCND1, HNRNPA1, PARD6G, SCML2, SELL, TNFRSF13B, SLC7A6, BCKDHB, GRK6, DOCK11, NAGLU, ITM2A, TRIB2, SMO, GNB4, STIM2, MEF2C, DIAPH1, MVD, CNN3, KHDRBS3, HEY2,
SAP30L, PTPRC, ITGAL, GSPT2, H1-0, MEAK7, GPR171, PVT1, SQOR, PGAP6, PLPP2, PBX1, GRB10, PTGER3, CD59, FKBP1A, TSC22D3, ADCY9, HLA-DMA, ASB1, RHOBTB3, RERE, ZNF518B, PLXDC1, CELF2,
RAB27B, LPAR6, PLAC8, DERL1, MTCL2, SRXN1, GRN, YPEL2, KCTD14, PNPO, GNA14, ACADSB, IL31RA, TSPAN32, TSPYL3, LRRC8D, EEIG2, TGFBR3, CISH, ARRDC4, PGAP4, GTF2IRD1, FUCA2, NDRG2, ZNF250,
ATP2A3, TMEM64, C16orf54, OTUB2, NBEA, FKBP5, PDLIM5, PTPRJ, CCDC122, TMPRSS6, JCAD, CLEC1B, FRMD4A, SIGLEC5, SAMTOR, SP100, ARAP2, UBTD2, BAZ2B, MAGI3, PC, SHANK3, TGFA, LST1, ALOX5,
KLF6, DNAJA4, GCNT2, ZFYVE16, CREM, ENC1, BOLL, ACOT7, KRT10, TPD52, RALB, TMCC3, AGPAT2, NUDT12, ID2, LCLAT1, CLCA1, ALDH5A1, CAMK1D, N4BP2L1, ITPRID2, RCN1, TJP2, PTPN18, KIFAP3,
PTPRCAP, SGPL1, IL33R, PDGFD, DOCK2, GK5, CD34, AQP11, ADGRL2, CPT1C, PDE4B, CMAHP, FKBP11, GGH, STX7, ZNF704, PHLDA2, MTMR12, CIMAP1B, ZNF799, LCP1, PPBP, LYPLAL1, KDM7A, MAP4K4,
PDIA5, PON3, PLXNA2, DOCK9, BRCA2, CAP2, KDM5B, APOA1, LMO4, RSAD1, HOMER2, BCL2L15, KIAA0040, ELL2, MARS2, NUDT11, CMTM7, TTC23, FAAH, SMOX, TSPAN3, COTL1, SKIL, CDC42EP5, HOOK1,
IFT81, TDRKH, LATS2, MYCN, HMGA2, PDE5A, HHEX, ENDOG, CDYL2, FCHSD2, GDA, CMA1, ACAT1, SGK3, DDIT4, HPCAL1, TNFRSF18, KLHL5, CBL, TECPR2, SLC25A4, PLSCR4, ST8SIA4, PPP1R9A, TRIM14,
TJP1, GGTA1P, ITPR1, RUNX3, F5, NLRC5, S1PR4, IFTAP, APOBEC1, PTPN14, ZC2HC1A, TASL, PDE3B, SATB1, IFI16, CTSC, NDST1, FOLR1, PCYT1B, KCNAB2, CLCN5, DCLK2, TNS3, PXMP4, ZFTA,
ATXN7L1, MEST, PPM1E, PM20D2, TLE3, WIPF1, IFNGR1, PITPNM2, GSTM1, SELPLG, NKG7, TENT5A, OOSP2, ATXN10, SOX4, NFIC, HLF, OXCT1, CRLF3, TMEM237, PAFAH2, NFE2, CCDC69, DOCK10, ARSA,
GPR150, RCBTB2, GNAQ, MACROH2A1, GPCPD1, TOP1MT, DENND2C, NIBAN2, ANGPT1, ARHGAP10, TRIM26, HK2, ZSCAN18, LHFPL2, MPPED2, C11orf65, ARHGAP30, L3MBTL3, CYFIP2, CA8, RGS19, CCNYL1, NQO2, ZNF22, FGFBP3,
ENPP5, KLRG1, SERPINB2, KLHL22, TBCEL, PXYLP1, RSU1, LTBP1, OAF, PCDH7, UGT8, RBL2, CTDSPL, SEPTIN4, SLC68A1, VCAM1, ZNF324, TMEM9B, GNG12, PDIA2, MEIS1, BAMBI, SLC48A1, KLHL6, CPNE3,
ADGRA3, DACH2, CENPW, MXD4, MGAT5, VIM, FAM174B, BBC3, ZMIZ1, KCTD12, RGS18, PGM2L1, RCSD1, CDC14A, SH3TC2, TMSB10, LGALS1, FERMT3, KCTD1, CTTN, RUNX1, CNTLN, PER2, VEGFB, RGL1,
SHMT1, SEPTIN11, MAVS, NUBPL, MOB1B, NCOA3, SERGEF, PRKD3, DENND11, PBX3, RFK, MSI2, ACAP1, GDF3, CDC42EP3, CDKN2B, CAPG, MR1, TOM1L1, TTC39B, RALGPS2, TRIM47, COL5A1, NEDD4L, TNNI3,
DCXR, ARHGEF2, TPK1, GRTP1, TM6SF1, C1QTNF4, TGIF2, MPZL1, LIPA, CEP68, DEF6, PITPNM1, GRAMD2B, EIF3M, SPRED1, SCHIP1, PTPN3, MOB3C, TMEM184A, MAPT, RASSF5, PPP1R13B, CDA, WWC2, MOB3A,
ZNF616, ADAMTS20, SLC25A11, GRB2, LIMD2, HOXA9, ATXN1, RPS6KA6, CCDC91, ACVR1B, FMO1, PTGR1, MATCAP2, SLC43A1, AREL1, DCUN1D4, DNMT3A, TAF9B, PRXL2A

Study: PMID:17875932
Link: http://genesigdb.org/genesigdb/signaturedetail.jsp?signatureId=17875932-TableS4
